GO term: type B pancreatic cell differentiation
Species: Homo sapiens
Database: Gene Ontology annotations
Description: The process in which relatively unspecialized cells acquire specialized structural and/or functional features of a type B pancreatic cell. A type B pancreatic cell is a cell located towards center of the islets of Langerhans that secretes insulin.
Identifier: GO:0003309
Synonyms: pancreatic B cell differentiation; pancreatic beta cell differentiation
Parent terms: is a enteroendocrine cell differentiation; part of endocrine pancreas development
Child terms with annotated genes: type B pancreatic cell development (10)
Aspect: biological process
Evidence codes: IBA biological aspect of ancestor; IDA direct assay; IEA electronic annotation; ISS sequence or structural similarity

Genes annotated directly (6):
- INSM1 (INSM transcriptional repressor 1): involved in, ISS; IEA
- MNX1 (motor neuron and pancreas homeobox 1): involved in, IBA
- PAX4 (paired box 4): involved in, ISS; IBA
- PAX6 (paired box 6): involved in, IBA
- PDX1 (pancreatic and duodenal homeobox 1): involved in, IDA PMID:12124776; IDA PMID:24567802; ISS; IBA; 1 more
- RFX6 (regulatory factor X6): involved in, ISS; IEA

Further genes annotated to more specific terms (10):
BMP5, BMP6, NKX6-1, CDH2, MIR541, CDK6, DLL1, RFX3, PDPK1, BMP4
